Organism: Danio rerio
Source: FishEnrichr library Phenotype GeneRIF Predicted zscore
Set type: genes predicted for the term from their co-expression with genes already linked to it

Genes (110):
- alcamb (activated leukocyte cell adhesion molecule b)
- etv5b (ETS variant transcription factor 5b)
- sall4 (spalt-like transcription factor 4)
- hcfc1a (host cell factor C1a)
- uhrf1 (ubiquitin-like with PHD and ring finger domains 1)
- hdac1 (histone deacetylase 1)
- tdgf1 (teratocarcinoma-derived growth factor 1)
- snu13b (SNU13 homolog, small nuclear ribonucleoprotein b (U4/U6.U5))
- wdr36 (WD repeat domain 36)
- dtl (denticleless E3 ubiquitin protein ligase adapter)
- id1 (inhibitor of DNA binding 1, HLH protein)
- cfdp1 (chromatin remodeling protein CFDP1)
- cdkn1bb (cyclin dependent kinase inhibitor 1Bb)
- mtrex (Mtr4 exosome RNA helicase)
- med24 (mediator complex subunit 24)
- has2 (hyaluronan synthase 2)
- sp1 (sp1 transcription factor)
- prmt6 (protein arginine methyltransferase 6)
- fzd7b (frizzled class receptor 7b)
- pwp2h (PWP2 small subunit processome component)
- ddx39ab (DExD-box helicase 39Ab)
- bms1 (BMS1 ribosome biogenesis factor)
- mych (myelocytomatosis oncogene homolog)
- ror2 (receptor tyrosine kinase-like orphan receptor 2)
- gsc (goosecoid)
- nucleolin (nucleolin multifunctional protein)
- fbl (fibrillarin rRNA 2'-O-methyltransferase)
- rac1a (Rac family small GTPase 1a)
- prim1 (DNA primase subunit 1)
- cxcr4a (C-X-C motif chemokine receptor 4a)
- ca15b (carbonic anhydrase 15b)
- lft1 (lefty1)
- ezh2 (enhancer of zeste 2 polycomb repressive complex 2 subunit)
- rad21a (RAD21 cohesin complex component a)
- gspt1l (G1 to S phase transition 1, like)
- pou5f3 (POU domain, class 5, transcription factor 3)
- her7 (hairy and enhancer of split related-7)
- metap2b (methionyl aminopeptidase 2b)
- aspm (assembly factor for spindle microtubules)
- vox (ventral homeobox)
- slc43a1a (solute carrier family 43 member 1a)
- ttk (ttk protein kinase)
- ctcf (CCCTC-binding factor (zinc finger protein))
- nipblb (NIPBL cohesin loading factor b)
- tbxta (T-box transcription factor Ta)
- irx7 (iroquois homeobox 7)
- tnpo2a (transportin 2a)
- gdf3 (growth differentiation factor 3)
- pnn (pinin, desmosome associated protein)
- dvl2 (dishevelled segment polarity protein 2)
- vrtn (vertebrae development associated)
- nusap1 (nucleolar and spindle associated protein 1)
- tbx16 (T-box transcription factor 16)
- esco2 (establishment of sister chromatid cohesion N-acetyltransferase 2)
- sox11b (SRY-box transcription factor 11b)
- ccnd1 (cyclin D1)
- unga (uracil DNA glycosylase a)
- bmp7a (bone morphogenetic protein 7a)
- mapk14a (mitogen-activated protein kinase 14a)
- ruvbl2 (RuvB-like AAA ATPase 2)
- actl6a (actin like 6A)
- tcf3a (transcription factor 3a)
- porcnl (porcupine O-acyltransferase like)
- wnt8a (wingless-type MMTV integration site family, member 8a)
- stm (starmaker)
- med27 (mediator complex subunit 27)
- cdt1 (chromatin licensing and DNA replication factor 1)
- smarca4a (SWI/SNF related BAF chromatin remodeling complex subunit ATPase 4a)
- akap12b (A-kinase anchoring protein 12b)
- racgap1 (Rac GTPase activating protein 1)
- elavl2 (ELAV like RNA binding protein 2)
- dkc1 (dyskerin pseudouridine synthase 1)
- kri1 (KRI1 homolog)
- ncapd2 (non-SMC condensin I complex, subunit D2)
- cdc6 (cell division cycle 6 homolog (S. cerevisiae))
- mttp (microsomal triglyceride transfer protein)
- asb11 (ankyrin repeat and SOCS box containing 11)
- tcf7 (transcription factor 7)
- etv4 (ETS variant transcription factor 4)
- tsen54 (TSEN54 tRNA splicing endonuclease subunit)
- cdk2 (cyclin dependent kinase 2)
- rbmx (RNA binding motif protein X-linked)
- ddx27 (DEAD-box helicase 27)
- cdh1 (cadherin 1, type 1, E-cadherin (epithelial))
- gna13b (G protein subunit alpha 13b)
- chd7 (chromodomain helicase DNA binding protein 7)
- elavl1a (ELAV like RNA binding protein 1a)
- brd2a (bromodomain containing 2a)
- her1 (hairy-related 1)
- wdr43 (WD repeat domain 43)
- cnot8 (CCR4-NOT transcription complex, subunit 8)
- tp53 (tumor protein p53)
- noto (notochord homeobox)
- vangl2 (VANGL planar cell polarity protein 2)
- ncaph (non-SMC condensin I complex, subunit H)
- chrd (chordin)
- gja5b (gap junction protein, alpha 5b)
- cdc25b (cell division cycle 25B)
- ssrp1a (structure specific recognition protein 1a)
- aurka (aurora kinase A)
- apela (apelin receptor early endogenous ligand)
- cyp26a1 (cytochrome P450 family 26 subfamily A member 1)
- snai1a (snail family zinc finger 1a)
- grhl3 (grainyhead like transcription factor 3)
- nanog (nanog homeobox)
- sox3 (SRY-box transcription factor 3)
- sae1 (SUMO1 activating enzyme subunit 1)
- vgll4l (vestigial like 4 like)
- her5 (hairy-related 5)
- rarab (retinoic acid receptor, alpha b)

Gene set: mRNA catabolic process
